# regulation of cell cycle process (GO:0010564)

Organism: Danio rerio
Source: FishEnrichr library GO Biological Process 2018
Set type: genes annotated to a Gene Ontology biological process

Genes (47):
ccne2 rab11fip4a mcl1a si:ch211-132b12 ccng1 ccni2 brca2 aurkb pmaip1 ewsr1a ccnb3 ccnb2 rab11fip3 ccnj tbl3 ccni ythdf2 bora cetn2 ccnd2b ccnd3 ccne1 aurka ube2ib fbxo43
ccnd2a ccno ddb1 si:ch211-152f23 ccna2 ccnjl ccnf ccng2 wnt4b ccnb1 ccna1 pgrmc1 ccnd1 dync1li2 fbxo5 rmi2 insm1a rab11fip4b cetn4 mcl1b pdcd2 klhl21
